CEFODIZIME
Homo sapiens, Probes & Drugs

Targets (9):
- ABCC2 (ATP binding cassette subfamily C member 2): biochemical pActivity 5.0
- DACA: inhibitor; drug target
- DACB: inhibitor; drug target
- DACC: inhibitor; drug target
- FTSI: inhibitor; drug target
- MRCA: inhibitor; drug target
- MRCB: inhibitor; drug target
- MRDA: inhibitor; drug target
- PTGS1 (prostaglandin-endoperoxide synthase 1): biochemical pActivity 4.57
